microRNA set: UCUCCUC
Species: Gallus gallus
Database: miEAA, miRBase Seed family mature

microRNAs (1):
- gga-miR-12282-3p
